Organism: Homo sapiens
Source: Harmonizome dataset TargetScan Predicted Nonconserved microRNA Targets
Set type: microRNA
Association: target gene-microRNA associations predicted using nonconserved miRNA seed sequences
Measurement: association by computational motif search

Genes (371):
ZFPM2, CHAMP1, NCAPG, ELAC1, PTGES3, SPATA3, ARFGAP3, C4orf46, VPS53, GPN1, KDSR, PROK2, CCNP, GZMB, DMRT1, KBTBD7, RBM12, ESYT3, CCR7, SDAD1, CNNM4, UTY, YAF2, EPB41L3, RPN2,
AKAP19, TRIAP1, PRR20B, AFF1, AGK, KRT24, COL6A2, CRLS1, CTTNBP2, PLCXD2, RP1L1, PRR20A, KCNIP1, PSMA1, RBBP9, RAB6D, PRR20D, PRR20C, PIK3CG, TRAF6, CHST2, ADCY2, MPP3, SLC7A6, SOST,
PRR20E, PGLYRP4, NEUROD4, NEK1, PRDM7, LIPG, WFDC12, NUAK2, PCSK6, LY6K, POLR2L, MUCL3, SLC44A5, TSHR, KRT74, CDAN1, GPR156, GABRG2, WDR31, IL33, CELSR3, PSMC2, PRR23C, TMEM245, SLC25A6,
ZNF510, IP6K3, DCTPP1, ZNF557, MATCAP1, MMP8, ACSF3, DHX58, LCE1C, KIR2DS5, PDE6G, RAPGEF6, LRP2, TLE2, NMNAT1, OAS3, CCDC125, SGCZ, ESRP2, SLC7A6OS, DHX36, NCAN, NDP, NKX3-1, SHE,
RSPH1, KIR2DS3, CD180, CHP2, SLC20A2, TRAF5, LETM1, IPO4, MTAP, MSI2, CHRNA10, ABCF2, PKD1L2, LIX1, LINC02914, ZFP36L2, SLC9A8, PEBP1, EEIG1, FCGR1A, CYP8B1, VSIG1, PI4K2A, VWA1, WDR64,
JADE3, PRKCH, CPD, RASAL1, PLCB1, DNAJB5, CACNG8, LPCAT4, TUBGCP5, RAB6A, RAMP1, CNTN5, STON1-GTF2A1L, PIM2, MSH3, ZC3H7B, UBQLN4, ZNF599, CAMKV, COX15, UHRF1, AQP8, RNF213, WDFY3, SRP19,
JMJD8, CCDC117, VXN, CDC42BPA, COMMD10, PHF7, GTF2A1L, OLIG1, NCBP2, PTPRT, SPDYE5, RAB10, FOXQ1, GPR180, PRPSAP2, FSIP1, ATXN7L3B, GAB3, ANP32E, PRDM9, CDIP1, TWF1, ERAP1, APOBEC2, CYP7B1,
EMB, HM13, PEF1, CERS3, SCML1, TBC1D12, DPY19L4, GEMIN7, ACOT13, NUP58, SLC45A2, TAGAP, SLC6A1, ZDHHC12, SEPSECS, MAOA, ALPG, IRGQ, HOOK3, SIRPB1, RIMS4, DNAJC18, IL17RD, ZNF595, FBXO40,
TBC1D24, PDXP, PALS2, GET1, KMT5B, C10orf88, RBX1, ZNF821, TMPRSS13, CCDC174, DCK, ALDH3A2, EXOC2, GOLPH3L, CTNNA1, HOXB4, AGTPBP1, AKAP11, LINC01205, GYS1, GSPT2, TRDMT1, INTS6, TYW3, GUCA1A,
TAF9B, GRM6, ZNF134, SMIM5, CIPC, LINC02908, PURB, USP6NL, CRACDL, DSCAM, ACP1, SRGAP2, BORCS5, ARHGEF37, SASH3, NAPG, EML6, HNRNPLL, DTYMK, TSPYL4, RFXAP, NRL, CCDC102A, RIC1, MBNL2,
CAPRIN2, UBL4A, SLC25A13, KLK4, BAALC, MSR1, RNF125, POMT2, CRIPTO, ZNF623, DMXL2, SLC2A1, RANBP6, ADORA1, GNA13, LEPR, ANKRD13C, GPT2, LRCH3, NDFIP2, IQSEC1, NEK4, VPS35, FLT1, PARP12,
TYMSOS, SYNPO2, GFPT2, OR6A2, EDEM1, SINHCAF, ZNF705D, PSMA5, ARL10, EPM2A, FAABTP, KRTAP4-12, PRDM11, RIPPLY1, ENOSF1, TOR1AIP2, DIPK2B, SSPN, KCNN3, PTPN11, RNF150, TRIB2, NOX4, ADAMDEC1, AHCTF1,
SLC26A5, PHF2, ZNF248, STAM2, LPCAT2, HIPK3, ZNF674, CISH, GLIS3, DAZAP2, TACC1, ARID5B, PLAG1, FAM241B, ZNF189, DNAJC6, CC2D2B, ANK3, HTR3C, ITPRIPL2, ACSS2, TTR, BOLA1, GPNMB, RAPGEF5,
GPCPD1, NELL1, CAMK1G, PDK3, PAFAH1B1, MAPK9, TOMM20L, QKI, PAK3, S1PR1, IGFBP4, C4orf33, TNFRSF9, ADAR, SPPL2B, RLIG1, TINF2, ARAP2, PDCD6IP, MBIP, PAICS, ZHX1, PITPNA, NCF2, VANGL1,
SMOC1, CCDC3, DEDD, TUFM, LYSET, MOB3B, PTGER3, ZNF22, TNFRSF10D, ICE2, SIN3B, GLDN, AK9, RAPGEF3, TRIM66, OR7D2, ZNF317, TRIM44, DDO, STK35, NT5DC1

Set: hsa-miR-378h
Link: http://www.targetscan.org/cgi-bin/targetscan/vert_70/targetscan.cgi?mirg=hsa-miR-378h
